spermatogenic failure 92
Xenopus laevis, Alliance of Genome Resources disease annotations

A spermatogenic failure characterized by asthenozoospermia that has material basis in homozygous mutation in the LRRC23 gene on chromosome 12p13.31.

Identifier: DOID:0070591
Synonyms: SPGF92
Parent terms: is a autosomal recessive disease; is a spermatogenic failure
Evidence codes: IEA electronic annotation

Associated genes (1):
- lrrc23.S (leucine rich repeat containing 23 S homeolog): implicated via orthology, IEA based on LRRC23 (Hsa)
